# interleukin-1 type II receptor antagonist activity

Organism: Rattus norvegicus
Source: Gene Ontology annotations
Aspect: molecular function
Evidence codes: ISO sequence orthology

Blocks the binding of interleukin-1 to interleukin-1 type II receptors.

Genes annotated directly (1):
- Il1rn (interleukin 1 receptor antagonist): enables, ISO

Identifier: GO:0045353
Synonyms: IL-1ra type II
Parent terms: is a interleukin-1 receptor antagonist activity
